Set: mir101
Species: Homo sapiens
Database: Harmonizome dataset GeneRIF Biological Term Annotations
Set type: biological term
Association: gene-biological term associations from literature-supported statements describing functions of genes
Measurement: association by literature curation

Genes (30):
APP, ARNT, ASPN, CDH1, CFTR, EZH2, FMR1, HIF1A, HOTTIP, IL1B, MCL1, MET, MIR101-1, MIR101-2, MIR128-1, MIR144, MIR21, MIR221, MIRLET7A1, MITF, MTOR, MYC, PRKCA, PTGER4, PTGS2,
RAP1GAP, SOX9, STMN1, TET2, VEGFA
